Organism: Homo sapiens
Source: ChEA3 tissue library, circulatory
Content: genes co-expressed with the factor in samples of this tissue

Co-expressed genes (300):
DNMT3A, RP11-111F16.2, RAPGEF4, SLC4A1, RHOXF2B, SLITRK1, PAQR7, CFAP251, PPP3CA, CICP27, PLAG1, COG8, KLLN, PAN3, SLC17A8, CTC-479C5.12, LCMT2, CNTD1, ZC3HAV1L, SCYL3, MARCHF6, FKBP9P1, GCM1, RP11-154D6.2, HTATSF1P1,
SENP7, ZNF688, CPEB1, MARCKSL1P2, AC004386.4, FEM1A, LRRC4C, TBR1, SENP5, METTL2A, NMD3, ZBTB8A, DPP6, CRB1, EYA1, FZD5, THRB, CADM1, AC091493.1, ADD2, LDLRAD1, FAM110D, G6PC2, KAT7, C2orf68,
RP11-628J14.1, RIC8B, LYPD4, AC013470.8, CNNM2, CEACAM8, RP5-928E24.4, CNOT7, LILRA5, ADAM29, BTN3A2, PIGM, RP11-401N16.2, SLC25A48, IL1RAPL1, RP11-613H2.2, PEAK3, SLC25A45, IFNL3P1, MIX23, GGT6, PDZD7, ZNF2, UBTFL11, NEK8,
PSPN, CACNA1E, DLX6, OPRK1, LIN52, SLITRK2, TCF24, IBA57, ATP8A2, PPIL6, GBP1P1, CRIPT, AC013474.4, ZNF280B, KLHDC7A, MYO3B, RAB12, Z97634.3, AC008686.1, CIROZ, RIPPLY3, ZC3HAV1, FAM124A, SALL4, SYT12,
GJD2, FAM171B, RP1-296G17.3, SIX3, ZSCAN4, ASIC2, ZNF284, RPL12P38, GRM3, OR9Q1, RP11-492D6.3, OR51E2, AMER3, TBX6, BAP1, SOCS2, APOOL, RP13-93L13.2, LLNLF-187D8.1, SEZ6, TMEM64, ARX, DCP1A, EIF3EP2, HMGN2P17,
RP11-629F19.1, EEF1A1P31, CLEC3A, DUXAP7, GAN, SLC3A1, RP11-113I24.1, MS4A10, ASB8, FFAR2, KLHL34, PER2, TPM4P1, KCNT1, RP11-484L7.1, KB-1980E6.2, CNEP1R1, DDX52, MIXL1, RAP2C, GPR37L1, NLRP8, FKBP1C, METTL16, CNOT9,
ARK2C, RP11-24B13.2, VDAC1P8, PCDHA5, ZNF462, RP11-15G8.1, RPS3AP46, SERPINB10, RAD52, RND2, AC073055.2, CCNB3P1, SOX11, RP11-480I12.9, ARHGAP44, NOG, GPR35, AARS1P1, ABC12-47043100G14.2, ABHD17AP7, AC003958.6, AC004062.2, AC004866.1, AC005040.3, AC005042.1,
AC005176.1, AC005176.3, AC005178.1, AC005626.3, AC005741.2, AC005777.3, AC005794.1, AC006070.12, AC006133.7, AC006328.1, AC006328.9, AC006335.10, AC006390.4, AC006499.9, AC007115.3, AC007322.1, AC007322.3, AC007322.5, AC007742.3, AC007967.2, AC007967.4, AC008622.1, AC008641.1, AC008984.7, AC009161.1,
LINC03052, AC009237.6, AC009477.7, AC009480.4, AC009491.1, AC009892.2, AC009947.5, AC009969.1, AC010086.5, AC010141.1, AC010141.6, AC010141.8, AC010154.2, AC010518.2, AC010518.3, AC011233.2, AC011380.1, AC012005.2, AC012075.1, AC012363.1, AC013410.2, AC013442.1, AC015818.6, AC016734.1, AC018696.4,
AC018880.1, AC018902.1, AC019185.3, AC022210.1, AC023274.4, AC023274.6, AC024082.3, AC026449.1, AC027124.2, AC027124.3, AC053503.2, AC055866.1, AC062016.3, AC063956.1, AC063956.2, AC068287.1, AC069499.1, AC073130.2, AC073464.6, AC078974.2, AC087499.8, AC087651.1, AC090955.5, AC091069.1, AC091304.1,
AC092170.1, AC092601.1, AC092628.3, AC097463.2, AC097499.2, AC098784.1, AC103563.3, AC103563.6, AC104581.1, AC105009.1, AC106901.1, AC112719.1, AC114755.2, AC126407.1, AC127391.3, AC133104.2, AC136616.3, AC137675.1, AC138623.1, AC171558.2, ADAM20P3, AF196972.10, AF228730.5, AF238380.8, AGPAT5P1,
AL031601.4, AL049872.1, AL135842.1, AL138751.1, AL158839.1, AL162426.1, AL356135.1, AL591704.7, AL645922.1, AP000244.11, AP000350.8, AP000567.27, AP000648.3, AP000705.6, AP000859.4, AP001506.1, AP001888.1, AP006294.2, AP1B1P2, APOOP3, ARAFP1, ARAFP2, ARAFP3, ARL2BPP7, ARL2BPP8

Transcription factor: YY1 (YY1 transcription factor)
